microRNA set: natural killer cell lectin-like receptor binding (GO:0046703)
Species: Mus musculus
Database: miEAA, GO Annotations indirect mature

microRNAs (50):
mmu-miR-105, mmu-miR-126a-5p, mmu-miR-148a-3p, mmu-miR-148b-3p, mmu-miR-150-5p, mmu-miR-152-3p, mmu-miR-181a-5p, mmu-miR-181b-5p, mmu-miR-181c-5p, mmu-miR-181d-5p, mmu-miR-1894-5p, mmu-miR-194-5p, mmu-miR-1960, mmu-miR-1968-5p, mmu-miR-291a-3p, mmu-miR-291a-5p, mmu-miR-291b-5p, mmu-miR-294-3p, mmu-miR-295-3p, mmu-miR-297a-5p, mmu-miR-297b-5p, mmu-miR-297c-5p, mmu-miR-302a-3p, mmu-miR-302b-3p, mmu-miR-302d-3p,
mmu-miR-3058-5p, mmu-miR-3074-1-3p, mmu-miR-3110-5p, mmu-miR-324-3p, mmu-miR-328-3p, mmu-miR-329-3p, mmu-miR-331-3p, mmu-miR-335-5p, mmu-miR-3473c, mmu-miR-3473d, mmu-miR-362-3p, mmu-miR-378a-3p, mmu-miR-409-3p, mmu-miR-466f-5p, mmu-miR-466i-3p, mmu-miR-486a-5p, mmu-miR-486b-5p, mmu-miR-509-5p, mmu-miR-5125, mmu-miR-5127, mmu-miR-592-5p, mmu-miR-669n, mmu-miR-673-3p, mmu-miR-674-5p, mmu-miR-712-5p
